# Kidney-L3-Connecting Tubule Intercalated Type A

Organism: Homo sapiens
Source: Enrichr library Azimuth 2023
Set type: marker genes of a cell type
Resource: https://azimuth.hubmapconsortium.org/

Genes (9):
SLIT2, MAGI1, TMEM117, PDE1C, MPPED2, GALNT17, PDE4D, SLC8A1, CLNK
